embryonic/larval midgut primordium
Drosophila melanogaster, Alliance of Genome Resources curated wild-type expression

A primordium that is a progenitor of all or part of the embryonic/larval midgut.

Identifier: FBbt:00005624
Parent terms: is a developing embryonic structure; is a midgut primordium; part of presumptive embryonic/larval digestive system
Child terms with annotated genes: anterior midgut primordium (1175); copper cell primordium (2); midgut interstitial cell primordium (6); fused midgut primordium (252); anterior fused midgut primordium (2); posterior fused midgut primordium (1); gastric caecum primordium (7); somatic cell of embryonic/larval midgut primordium (1); posterior midgut primordium (1242)
Further genes annotated only to more specific terms: 1365

Genes expressed here (54):
- Gmap (Golgi microtubule-associated protein): (embryonic stage 8, RNA in situ) PMID:16904228; (embryonic stage 9, RNA in situ) PMID:16904228; 3 more
- SppL (Signal peptide peptidase-like): (embryonic stage 11, RNA in situ) PMID:22439002; (embryonic stage 10, RNA in situ) PMID:22439002; 5 more
- Galphaq (G protein alpha subunit q): (embryonic stage 13, immunohistochemistry) PMID:12040057; (embryonic stage 12, immunohistochemistry) PMID:12040057
- Pgant7 (Polypeptide N-Acetylgalactosaminyltransferase 7): (embryonic stage 13, RNA in situ) PMID:16251381; (embryonic stage 12, RNA in situ) PMID:16251381
- Pgant1 (Polypeptide N-Acetylgalactosaminyltransferase 1): (embryonic stage 12, RNA in situ) PMID:16251381; (embryonic stage 13, RNA in situ) PMID:16251381
- p120ctn (p120 catenin): (embryonic stage 10, immunohistochemistry) PMID:12551951; (embryonic stage 17, immunohistochemistry) PMID:12551951; 8 more
- bonsai (bonsai): (embryonic stage 16, RNA in situ) PMID:14651932
- Ncc69 (sodium chloride cotransporter 69): (embryonic stage 13, RNA in situ) PMID:19828839; (embryonic stage 9, RNA in situ) PMID:19828839; 4 more
- GstD1 (Glutathione S transferase D1): (embryonic stage 15, RNA in situ) PMID:10646799
- Pgant35A (Polypeptide N-acetylgalactosaminyltransferase 35A): (embryonic stage 12, RNA in situ) PMID:16251381; (embryonic stage 13, RNA in situ) PMID:16251381
- CG34347 (uncharacterized protein): (embryonic stage 14, RNA in situ) PMID:15753213; (embryonic stage 13, RNA in situ) PMID:15753213; 1 more
- Lsd-2 (Lipid storage droplet-2): (embryonic stage 15, RNA in situ) PMID:12676093; (dorsal closure stage, RNA in situ) PMID:12676093; 5 more
- RnrS (Ribonucleoside diphosphate reductase small subunit): (embryonic stage 13, RNA in situ) PMID:12612083
- Marf (Mitochondrial assembly regulatory factor): (embryonic stage 13, RNA in situ) PMID:12128227; (embryonic stage 15, RNA in situ) PMID:12128227; 1 more
- CG6984 (uncharacterized protein): (dorsal closure stage, RNA in situ) PMID:15304339; (embryonic stage 13, RNA in situ) PMID:15304339; 6 more
- maf-S (maf-S): (embryonic stage 15, RNA in situ) PMID:10952900; (embryonic stage 14, RNA in situ) PMID:10952900; 6 more
- cad (caudal): (embryonic stage 13, RNA in situ) PMID:9609826
- Fkbp12 (FK506-binding protein 12kD): (embryonic stage 9, immunohistochemistry) PMID:30637096
- drm (drumstick): (embryonic stage 13, RNA in situ) PMID:22252491; (embryonic stage 9, RNA in situ) PMID:22252491; 4 more
- PPP1R15 (Protein phosphatase 1 regulatory subunit 15): (embryonic stage 13, RNA in situ) PMID:23418347; (embryonic stage 11, RNA in situ) PMID:23418347; 4 more
- Zasp52 (Z band alternatively spliced PDZ-motif protein 52): (embryonic stage 12, RNA in situ) PMID:18166658; (embryonic stage 14, RNA in situ) PMID:18166658; 9 more
- Pgant8 (Polypeptide N-Acetylgalactosaminyltransferase 8): (embryonic stage 13, RNA in situ) PMID:16251381; (embryonic stage 12, RNA in situ) PMID:16251381
- Sk1 (Sphingosine kinase 1): (embryonic stage 15, RNA in situ) PMID:15304339; (embryonic stage 16, RNA in situ) PMID:15304339
- LanA (Laminin A): (embryonic stage 11, RNA in situ) PMID:21387145; (embryonic stage, immunohistochemistry) PMID:1425586
- dlp (dally-like): (embryonic stage 13, RNA in situ) PMID:11091094
- Vha16-1 (Vacuolar H[+] ATPase 16kD subunit 1): (embryonic stage, immunohistochemistry) PMID:11206329
- E2f2 (E2F transcription factor 2): (embryonic stage 13, RNA in situ) PMID:11748144; (embryonic stage 12, RNA in situ) PMID:11748144; 1 more
- Cyp12d1-p (Cytochrome P450 12d1 proximal): (embryonic stage 11, RNA in situ) PMID:19289821; (embryonic stage 10, RNA in situ) PMID:19289821; 5 more
- Unc-115a (Uncoordinated 115a): (embryonic stage 12, RNA in situ) PMID:17505850
- bwa (brain washing): (embryonic stage 12, RNA in situ) PMID:15304339; (embryonic stage 11, RNA in situ) PMID:15304339; 1 more
- Taldo (Transaldolase): (embryonic stage 12, RNA in situ) PMID:12459274
- Slbp (Stem-loop binding protein): (embryonic stage 14, RT-PCR) PMID:11157774; (embryonic stage 16, RT-PCR) PMID:11157774; 3 more
- Pgant6 (Polypeptide N-Acetylgalactosaminyltransferase 6): (embryonic stage 12, RNA in situ) PMID:16251381; (embryonic stage 13, RNA in situ) PMID:16251381
- gbb (glass bottom boat): (embryonic stage 16, protein expression) PMID:12873382; (embryonic stage 15, protein expression) PMID:12873382; 4 more
- LanB2 (Laminin B2): (embryonic stage 11, immunohistochemistry) PMID:21387145; (embryonic stage 11, RNA in situ) PMID:21387145
- cbt (cabut): (embryonic stage 13, immunohistochemistry) PMID:21109026; (embryonic stage 12, immunohistochemistry) PMID:21109026; 1 more
- CtsL1 (Cathepsin L1): (embryonic stage 15, RNA in situ) PMID:7851441
- Calr (Calreticulin): (embryonic stage 15, RNA in situ) PMID:14508319
- tweek (tweek): (embryonic stage 15, RNA in situ) PMID:19640479
- Damm (Death associated molecule related to Mch2 caspase): (embryonic stage 17, RNA in situ) PMID:11337486
- rhea (rhea): (embryonic stage 16, RNA in situ) PMID:12408808
- lab (labial): (late extended germ band stage, RNA in situ) PMID:15172684; (embryonic stage 13, immunohistochemistry) PMID:15172684; 10 more
- lin (lines): (embryonic stage 10, immunohistochemistry) PMID:11784087
- Cyp12d1-d (Cytochrome P450 12d1 distal): (embryonic stage 12, RNA in situ) PMID:19289821; (embryonic stage 11, RNA in situ) PMID:19289821; 5 more
- Trap1 (Trap1): (embryonic stage 11, RNA in situ) PMID:10960787; (embryonic stage 12, RNA in situ) PMID:10960787; 2 more
- Sply (Sphingosine-1-phosphate lyase): (embryonic stage 14, RNA in situ) PMID:15304339; (embryonic stage 12, RNA in situ) PMID:15304339; 6 more
- CG31776 (uncharacterized protein): (embryonic stage 12, RNA in situ) PMID:16251381; (embryonic stage 13, RNA in situ) PMID:16251381
- Pgant5 (Polypeptide N-Acetylgalactosaminyltransferase 5): (embryonic stage 12, RNA in situ) PMID:16251381; (embryonic stage 13, RNA in situ) PMID:16251381
- Cyp9b2 (Cytochrome P450 9b2): (embryonic stage 8, RNA in situ) PMID:19289821; (embryonic stage 7, RNA in situ) PMID:19289821
- emb (embargoed): (embryonic stage 15, RNA in situ) PMID:10924475
- mys (myospheroid): (embryonic stage 13, RNA in situ) PMID:26321638
- Wnt6 (Wnt oncogene analog 6): (embryonic stage 14, RNA in situ) PMID:11335117; (embryonic stage 16, RNA in situ) PMID:11335117; 2 more
- Dgkepsilon (Diacyl glycerol kinase epsilon): (embryonic stage 16, RNA in situ) PMID:11336805; (embryonic stage 17, RNA in situ) PMID:11336805; 2 more
- Myc (Myc): (embryonic stage 16, RNA in situ) PMID:15304339; (embryonic stage 13, RNA in situ) PMID:15304339; 2 more
